# CHLOROTHALONIL

Organism: Homo sapiens
Source: DGIdb

Targets (12):
- AR (androgen receptor): DTC
- CYP3A4 (cytochrome P450 family 3 subfamily A member 4): DTC
- HPGD (15-hydroxyprostaglandin dehydrogenase): DTC
- MAPK1 (mitogen-activated protein kinase 1): DTC
- MAPT (microtubule associated protein tau): DTC
- POLI (DNA polymerase iota): DTC
- RXRA (retinoid X receptor alpha): DTC
- SMAD3 (SMAD family member 3): DTC
- THRB (thyroid hormone receptor beta): DTC
- TP53 (tumor protein p53): DTC
- USP1 (ubiquitin specific peptidase 1): DTC
- VDR (vitamin D receptor): DTC
